(R)-2-hydroxyglutarate dehydrogenase activity
Macaca mulatta, Gene Ontology annotations

Catalysis of the reaction: (R)-2-hydroxyglutarate + acceptor = 2-oxoglutarate + reduced acceptor.

Identifier: GO:0051990
Synonyms: D-2-hydroxyglutarate dehydrogenase activity
Parent terms: is a oxidoreductase activity, acting on CH-OH group of donors
Child terms with annotated genes: (R)-2-hydroxyglutarate (NAD+) dehydrogenase activity (1)
Aspect: molecular function
Evidence codes: IBA biological aspect of ancestor; IEA electronic annotation

Genes annotated directly (1):
- D2HGDH (D-2-hydroxyglutarate dehydrogenase): enables, IBA; IEA

Further genes annotated to more specific terms (1):
PHGDH
